glycerophospholipid metabolic process
Sus scrofa, Gene Ontology annotations

The chemical reactions and pathways involving glycerophospholipids, any derivative of glycerophosphate that contains at least one O-acyl, O-alkyl, or O-alkenyl group attached to the glycerol residue.

Identifier: GO:0006650
Synonyms: glycerophospholipid metabolism; phosphoglyceride metabolic process; phosphoglyceride metabolism
Parent terms: is a phospholipid metabolic process; is a glycerolipid metabolic process
Child terms with annotated genes: GPI anchor metabolic process (26); phosphatidylserine metabolic process (14); phosphatidylethanolamine metabolic process (18); CDP-diacylglycerol metabolic process (4); platelet activating factor metabolic process (3); phosphatidylcholine metabolic process (41); phosphatidylglycerol metabolic process (23); phosphatidic acid metabolic process (21); glycerophospholipid biosynthetic process (121); glycerophospholipid catabolic process (20); phosphatidylinositol metabolic process (55); 1-phosphatidyl-1D-myo-inositol 4,5-bisphosphate metabolic process (7); 1-phosphatidyl-1D-myo-inositol 3,5-bisphosphate metabolic process (2); phosphatidylinositol 5-phosphate metabolic process (1); lysobisphosphatidic acid metabolic process (2)
Aspect: biological process
Evidence codes: IBA biological aspect of ancestor; IEA electronic annotation

Genes annotated directly (3):
- F1SU50: involved in, IBA
- GPAM (glycerol-3-phosphate acyltransferase, mitochondrial): involved in, IBA
- LOC100524431 (glycerol-3-phosphate acyltransferase 2, mitochondrial): involved in, IBA

Genes annotated directly: involved in, IEA (6):
- PNPLA3 (patatin like phospholipase domain containing 3)
- PGP (phosphoglycolate phosphatase)
- PLA2G15 (phospholipase A2 group XV)
- GNPAT (glyceronephosphate O-acyltransferase)
- LPCAT2 (lysophosphatidylcholine acyltransferase 2)
- ABHD4 (abhydrolase domain containing 4, N-acyl phospholipase B)

Further genes annotated to more specific terms (199):
CLN3, PLA2G2A, PIP4K2B, BPNT1, INPP5B, ABHD8, TAMM41, DPM1, PLCL1, PIP5KL1, PIGO, MTMR9, PLA2G4E, MTMR2, PLCG1, PIGV, PGAP2, ABHD16A, A0A5G2R3N8, PTDSS1, LPGAT1, MTMR8, PNPLA8, PLCL2, VAC14,
TTC7A, PIP4K2A, HYCC1, PIGZ, ETNK1, PITPNM2, GPCPD1, SERAC1, HDHD5, MTM1, SYNJ2, PIGA, LOC100739485, PI4K2A, A0A5G2QKY7, PIP5K1A, PLCH1, PIGS, PIK3CB, OCRL, PI4KB, LCAT, PIGW, PLCH2, DGKB,
INPP5E, PIK3C2A, PLA2G2E, INPPL1, ATG14, LOC110256448, PLA2G10, DGKI, PIKFYVE, PCYT1B, LOC106510645, PLCB2, PLA2G2C, PCYT1A, IMPA2, PIP4K2C, UVRAG, PIK3CG, PIGH, PNPLA6, ENPP2, I3LAC4, MTMR3, ACP6, CDIPT,
ITPKA, PIGC, PIGG, GDPD1, PLCD1, PGAP4, PIP4P2, INPP4A, FAR1, DGKQ, CDS1, PTPMT1, ABHD12B, LPCAT4, PGAP3, ABHD6, ARV1, A0A8W4F6H6, PLAAT3, PLA2G5, PIGF, PLA2G4D, ABCA3, PIGU, PLA2G1B,
HADHA, PIP5K1C, LIPH, CHPT1, PITPNC1, SMG1, PLA2G4F, PLCE1, INPP5F, PISD, PIP4P1, PIK3C2B, PIK3CA, PLAAT1, CDS2, PON1, FIG4, OC90, P04416, LPCAT1, PI4K2B, DGKZ, MTMR7, INPP5A, DPM2,
INPP5D, DGKH, PIGX, HYCC2, PIGL, PIK3C2G, PEMT, MTMR1, SELENOI, PCYT2, PLA2G3, PGS1, PLA2G4B, PLD1, AGPAT1, PIGK, PIGP, ABHD5, CHKB, LIPI, TTC7B, ABHD12, INPP1, PIGQ, DGKG,
INPP4B, GDPD3, LPCAT3, MBOAT7, ABHD16B, MTMR4, PIK3CD, PIP5K1B, CHKA, IMPA1, PTDSS2, INPP5K, INPP5J, PITPNM1, PLD2, PLA2G2F, MBOAT1, PI4KA, PLAAT5, PIK3C3, PLCB3, NR1H3, PIGN, IP6K3, MPPE1,
GPAT4, EFR3B, PLCG2, IP6K1, BPNT2, CEPT1, DGKK, PLA2G6, DGKA, PIK3R4, ATM, PLA2G2D, MBOAT2, BECN1, ABHD3, APOA4, ALOX15, SYNJ1, DGKD, ITPKC, PRDX6, PNPLA7, IP6K2, CRLS1
